Set: MP_ABNORMAL_PERIODONTAL_LIGAMENT_MORPHOLOGY
Species: Mus musculus
Database: MSigDB 2026.2.Mm, Mammalian Phenotype Ontology
Description: any structural anomaly of the fibrous connective tissue that surrounds the root of a tooth, separating it from and attaching it to the alveolar bone; normally extends from the base of the gingival mucosa to the fundus of the bony socket, and its main function is to hold the tooth in its socket
Exact source: MP:0003668

Members (12):
Ano5, Antxr1, Ctsl, Dcn, Dmp1, Dspp, Ibsp, Itga11, Nfe2l2, Notum, Postn, Tnn
